# endosome to plasma membrane transport vesicle

Organism: Macaca mulatta
Source: Gene Ontology annotations
Aspect: cellular component
Evidence codes: IEA electronic annotation

A transport vesicle that mediates transport from the endosome to the plasma membrane, and fuses with the plasma membrane to deliver lipids and membrane proteins to the plasma membrane and to release various cargo molecules, such as proteins or hormones, by exocytosis.

Genes annotated directly (2):
- PICALM (phosphatidylinositol binding clathrin assembly protein): located in, IEA
- RAB6A (RAB6A, member RAS oncogene family): located in, IEA

Identifier: GO:0070381
Synonyms: endosome to plasma membrane constitutive secretory pathway transport vesicle; endosome-plasma membrane transport vesicle
Parent terms: is a exocytic vesicle
